dCDP
Homo sapiens, Enrichr library Metabolomics Workbench Metabolites 2022

Set type: enzymes and proteins linked to a metabolite
Resource: https://www.metabolomicsworkbench.org/

Genes (9):
CMPK2, NME1, NME1-NME2, NME2, NME4, NME6, RRM1, RRM2, RRM2B
